Organism: Rattus norvegicus
Source: Alliance of Genome Resources disease annotations
Evidence codes: IEA electronic annotation

Associated genes (1):
- Uba1 (ubiquitin-like modifier activating enzyme 1): implicated via orthology, IEA based on UBA1 (Hsa)

Disease: VEXAS syndrome
A syndrome that is characterized by blood clots in veins, recurrent fevers, pulmonary abnormalities and vacuoles in myeloid cells and that has material basis in mutation in the UBA1 gene on chromosome Xp11.
Identifier: DOID:0080828
Synonyms: vacuoles, E1 enzyme, X-linked, autoinflammatory and somatic syndrome; VEXAS
Parent terms: is a X-linked monogenic disease; is a syndrome; is a autoimmune disease
